Organism: Macaca mulatta
Source: Gene Ontology annotations
Aspect: biological process
Evidence codes: IEA electronic annotation

Genes annotated directly (1):
- SLC30A10 (solute carrier family 30 member 10): involved in, IEA

Further genes annotated to more specific terms (79):
- A0A5F8AH36
- ABCB6 (ATP binding cassette subfamily B member 6)
- ABCB7 (ATP binding cassette subfamily B member 7)
- ABCC5 (ATP binding cassette subfamily C member 5)
- AP3D1 (adaptor related protein complex 3 subunit delta 1)
- ARHGAP1 (Rho GTPase activating protein 1)
- ATG9A (autophagy related 9A)
- ATOX1 (antioxidant 1 copper chaperone)
- ATP2C1 (ATPase secretory pathway Ca2+ transporting 1)
- ATP2C2 (ATPase secretory pathway Ca2+ transporting 2)
- ATP7A (ATPase copper transporting alpha)
- ATP7B (ATPase copper transporting beta)
- B2M (beta-2-microglobulin)
- CLTC (clathrin heavy chain)
- DNM2 (dynamin 2)
- FLVCR1 (FLVCR choline and heme transporter 1)
- FLVCR2 (FLVCR heme transporter 2)
- FTH1 (ferritin heavy chain 1)
- FTHL17 (ferritin heavy chain like 17)
- FTL (ferritin light chain)
- FTMT (ferritin mitochondrial)
- HFE (homeostatic iron regulator)
- HPX (hemopexin)
- LCN2 (lipocalin 2)
- LMTK2 (lemur tyrosine kinase 2)
- LOC707011
- LTF (lactotransferrin)
- MCOLN1 (mucolipin TRP cation channel 1)
- MELTF (melanotransferrin)
- MT3 (metallothionein 3)
- PGRMC2 (progesterone receptor membrane component 2)
- RAB11B (RAB11B, member RAS oncogene family)
- REP15 (RAB15 effector protein)
- SCARA5 (scavenger receptor class A member 5)
- SLC11A1 (solute carrier family 11 member 1)
- SLC11A2 (solute carrier family 11 member 2)
- SLC1A1 (solute carrier family 1 member 1)
- SLC22A17 (solute carrier family 22 member 17)
- SLC25A28 (solute carrier family 25 member 28)
- SLC25A37 (solute carrier family 25 member 37)
- SLC30A1 (solute carrier family 30 member 1)
- SLC30A2 (solute carrier family 30 member 2)
- SLC30A3 (solute carrier family 30 member 3)
- SLC30A4 (solute carrier family 30 member 4)
- SLC30A5 (solute carrier family 30 member 5)
- SLC30A6 (solute carrier family 30 member 6)
- SLC30A7 (solute carrier family 30 member 7)
- SLC30A8 (solute carrier family 30 member 8)
- SLC30A9 (solute carrier family 30 member 9)
- SLC31A1 (solute carrier family 31 member 1)
- SLC31A2 (solute carrier family 31 member 2)
- SLC39A1 (solute carrier family 39 member 1)
- SLC39A10 (solute carrier family 39 member 10)
- SLC39A11 (solute carrier family 39 member 11)
- SLC39A12 (solute carrier family 39 member 12)
- SLC39A13 (solute carrier family 39 member 13)
- SLC39A14 (solute carrier family 39 member 14)
- SLC39A2 (solute carrier family 39 member 2)
- SLC39A3 (solute carrier family 39 member 3)
- SLC39A4 (solute carrier family 39 member 4)
- SLC39A5 (solute carrier family 39 member 5)
- SLC39A6 (solute carrier family 39 member 6)
- SLC39A7 (solute carrier family 39 member 7)
- SLC39A8 (solute carrier family 39 member 8)
- SLC39A9 (solute carrier family 39 member 9)
- SLC40A1 (solute carrier family 40 member 1)
- SLC41A2 (solute carrier family 41 member 2)
- SLC46A1 (solute carrier family 46 member 1)
- SLC48A1 (solute carrier family 48 member 1)
- STEAP2 (STEAP2 metalloreductase)
- STEAP3 (STEAP3 metalloreductase)
- STEAP4 (STEAP4 metalloreductase)
- TF (transferrin)
- TFR2 (transferrin receptor 2)
- TFRC (transferrin receptor)
- TMEM163 (transmembrane protein 163)
- TMEM165 (transmembrane protein 165)
- TRPM2 (transient receptor potential cation channel subfamily M member 2)
- TRPM7 (transient receptor potential cation channel subfamily M member 7)

GO term: transition metal ion transport
The directed movement of transition metal ions into, out of or within a cell, or between cells, by means of some agent such as a transporter or pore. A transition metal is an element whose atom has an incomplete d-subshell of extranuclear electrons, or which gives rise to a cation or cations with an incomplete d-subshell. Transition metals often have more than one valency state. Biologically relevant transition metals include vanadium, manganese, iron, copper, cobalt, nickel, molybdenum and silver.
Identifier: GO:0000041
Synonyms: transition metal transport
Parent terms: is a metal ion transport
Child terms with annotated genes: cobalt ion transport (2); copper ion transport (10); iron ion transport (41); manganese ion transport (9); zinc ion transport (30); silver ion transport (1); nickel cation transport (2); cadmium ion transport (4); mercury ion transport (1)
